# NAD+-histone H2BS6 serine ADP-ribosyltransferase activity (GO:0140816)

Organism: Mus musculus
Source: miEAA, GO Annotations indirect mature

microRNAs (1):
- mmu-miR-7a-5p
